Organism: Canis lupus familiaris
Source: Gene Ontology annotations
Aspect: molecular function
Evidence codes: IEA electronic annotation

Genes annotated directly (1):
- NOTUM (notum, palmitoleoyl-protein carboxylesterase): enables, IEA

GO term: palmitoleyl hydrolase activity
Catalysis of a hydrolase reaction that removes a palmitoleyl moiety, a 16-carbon monounsaturated fatty acid (C16:1), from some substrate.
Identifier: GO:1990699
Parent terms: is a carboxylic ester hydrolase activity
